# aicar

Organism: Homo sapiens
Source: Harmonizome dataset GeneRIF Biological Term Annotations
Set type: biological term
Association: gene-biological term associations from literature-supported statements describing functions of genes
Measurement: association by literature curation

Genes (16):
- HYOU1 (hypoxia up-regulated 1)
- CCL8 (C-C motif chemokine ligand 8)
- RB1 (RB transcriptional corepressor 1)
- TBC1D4 (TBC1 domain family member 4)
- EGF (epidermal growth factor)
- SLC2A4 (solute carrier family 2 member 4)
- PRKAB1 (protein kinase AMP-activated non-catalytic subunit beta 1)
- HIF1A (hypoxia inducible factor 1 subunit alpha)
- STAT3 (signal transducer and activator of transcription 3)
- TXN (thioredoxin)
- ATIC (5-aminoimidazole-4-carboxamide ribonucleotide formyltransferase/IMP cyclohydrolase)
- IGF1 (insulin like growth factor 1)
- PTEN (phosphatase and tensin homolog)
- IL2 (interleukin 2)
- VEGFA (vascular endothelial growth factor A)
- YWHAQ (tyrosine 3-monooxygenase/tryptophan 5-monooxygenase activation protein theta)
